Factor: XBP1 (X-box binding protein 1)
Organism: Homo sapiens
Source: GTRD 20.06 (part 5 of 5)
Method: at least one ChIP-seq meta-cluster of the factor in the promoter, -1000 to +100 bp from the transcription start site

Bound genes, continued:
SART1, SART3, SASH3, SASS6, SAT1, SAT2, SATB2, SAXO1, SAXO2, SAXO4, SBDS, SBDSP1, SBF2, SBNO1, SBNO1-AS1, SBNO2, SC5D, SCAANT1, SCAF1, SCAF11, SCAF4, SCAF8, SCAI, SCAMP2, SCAMP3,
SCAMP5, SCAND1, SCAND3, SCAND3-AS1, SCAP, SCARA5, SCARB1, SCARB2, SCARNA13, SCARNA16, SCARNA2, SCART1, SCAT2, SCAT8, SCD, SCFD1, SCFD2, SCG2, SCGB1D2, SCIN, SCLT1, SCLY, SCMH1, SCN5A, SCN8A,
SCNN1A, SCNN1G, SCO2, SCOC, SCP2, SCPEP1, SCRIB, SCYL1, SCYL2, SCYL3, SDAD1, SDAD1P1, SDCBP2, SDCBP2-AS1, SDCCAG8, SDE2, SDF2, SDF2L1, SDF4, SDHA, SDHAF1, SDHAF2, SDHAF3, SDHAF4, SDHAP2,
SDHAP3, SDHB, SDHC, SDHD, SDR39U1, SDSL, SEC11A, SEC11C, SEC13, SEC14L1, SEC16A, SEC22A, SEC22B, SEC22C, SEC23A, SEC23A-AS1, SEC23B, SEC23IP, SEC24A, SEC24C, SEC24D, SEC31A, SEC61A1, SEC61A2, SEC61B,
SEC61G, SEC61G-DT, SEC62, SEC63, SECISBP2, SECISBP2L, SEH1L, SEL1L, SEL1L2, SEL1L3, SELENBP1, SELENOF, SELENOH, SELENOI, SELENOK, SELENOM, SELENOOLP, SELENOP, SELENOS, SELENOT, SELL, SEM1, SEMA3C, SEMA4A, SEMA4B,
SEMA4D, SEMA5A, SEMA6A, SENP1, SENP2, SENP3, SENP5, SENP6, SENP7, SENP8, SEPHS1, SEPSECS, SEPTIN1, SEPTIN11, SEPTIN2, SEPTIN5, SEPTIN7, SEPTIN7-DT, SEPTIN7P13, SEPTIN7P2, SEPTIN7P9, SEPTIN9, SERBP1, SERF2, SERGEF,
SERHL2, SERINC1, SERINC3, SERINC4, SERP1, SERPINB6, SERPINB8, SERPINI1, SERTAD2, SERTAD3, SERTAD3-AS1, SERTAD4, SESN1, SESN2, SET, SETD1A, SETD3, SETD4, SETD5, SETD6, SETDB1, SETDB2, SETMAR, SETX, SEZ6L2,
SF1, SF3A2, SF3A3, SF3B1, SF3B2, SF3B4, SF3B5, SF3B6, SFI1, SFMBT1, SFPQ, SFR1, SFSWAP, SFT2D1, SFT2D2, SFT2D3, SFXN2, SFXN4, SFXN5, SGF29, SGK3, SGMS1, SGMS2, SGO1, SGO1P1,
SGO2, SGPL1, SGSM2, SGSM3, SGTA, SH2B1, SH2D4A, SH2D6, SH3BGR, SH3BGRL3, SH3BP2, SH3BP5, SH3BP5L, SH3D19, SH3GL1, SH3GLB1, SH3TC1, SH3TC2, SH3TC2-DT, SH3YL1, SHARPIN, SHB, SHBG, SHC1, SHC4,
SHCBP1, SHISA3, SHISA4, SHISA5, SHISAL1, SHLD1, SHLD2, SHLD3, SHMT2, SHOC1, SHOC2, SHPK, SHPRH, SHQ1, SHROOM1, SHROOM3, SI, SIAH1, SIAH2, SIDT1, SIDT2, SIGMAR1, SIK2, SIKE1, SIL1,
SINHCAF, SIPA1L1, SIPA1L2, SIPA1L3, SIRAL1, SIRAL2, SIRT1, SIRT2, SIRT3, SIRT4, SIRT5, SIRT6, SIVA1, SIX4, SIX5, SKA1, SKA2, SKA3, SKAP1-AS2, SKAP2, SKI, SKIC2, SKIC3, SKIC8, SKIL,
SKP1, SKP2, SLAIN2, SLBP, SLC10A3, SLC10A7, SLC11A2, SLC12A2, SLC12A2-DT, SLC12A6, SLC12A8, SLC12A9, SLC12A9-AS1, SLC13A3, SLC14A1, SLC14A2, SLC15A4, SLC16A1, SLC16A13, SLC16A14, SLC16A6, SLC16A7, SLC17A1, SLC17A5, SLC17A9,
SLC19A1, SLC19A2, SLC1A1, SLC1A4, SLC1A5, SLC20A1, SLC20A2, SLC22A10, SLC22A11, SLC22A17, SLC22A2, SLC22A23, SLC22A5, SLC24A1, SLC24A4, SLC25A1, SLC25A10, SLC25A11, SLC25A12, SLC25A13, SLC25A16, SLC25A19, SLC25A1P5, SLC25A21, SLC25A22,
SLC25A23, SLC25A25, SLC25A26, SLC25A27, SLC25A28, SLC25A29, SLC25A3, SLC25A32, SLC25A33, SLC25A36, SLC25A37, SLC25A38, SLC25A4, SLC25A40, SLC25A42, SLC25A44, SLC25A45, SLC25A46, SLC25A5, SLC25A5-AS1, SLC25A51, SLC25A53, SLC25A5P5, SLC25A6, SLC25A6P3,
SLC26A1, SLC26A2, SLC26A5, SLC26A6, SLC27A1, SLC27A4, SLC27A5, SLC27A6, SLC28A2-AS1, SLC29A2, SLC29A3, SLC2A1, SLC2A1-DT, SLC2A10, SLC2A13, SLC2A6, SLC2A8, SLC2A9, SLC2A9-AS1, SLC30A10, SLC30A4, SLC30A5, SLC30A6, SLC30A6-DT, SLC30A7,
SLC30A9, SLC31A1, SLC31A2, SLC33A1, SLC33A2, SLC35A1, SLC35A2, SLC35A3, SLC35A4, SLC35A5, SLC35B1, SLC35B2, SLC35B3, SLC35B4, SLC35C1, SLC35D4, SLC35E1, SLC35E2B, SLC35E3, SLC35F2, SLC35F5, SLC35G1, SLC35H1, SLC36A1, SLC36A4,
SLC37A3, SLC37A4, SLC38A1, SLC38A10, SLC38A12, SLC38A2, SLC38A2-AS1, SLC38A4-AS1, SLC38A6, SLC38A7, SLC38A9, SLC39A1, SLC39A11, SLC39A12-AS1, SLC39A13, SLC39A14, SLC39A3, SLC39A6, SLC39A7, SLC39A9, SLC3A2, SLC41A2, SLC43A1, SLC43A2, SLC44A1,
SLC44A3-AS1, SLC45A2, SLC45A4, SLC46A1, SLC48A1, SLC49A3, SLC49A4, SLC4A1AP, SLC4A2, SLC4A7, SLC4A8, SLC4A9, SLC50A1, SLC52A2, SLC5A1, SLC60A1, SLC60A2, SLC60A2-DT, SLC66A1, SLC66A2, SLC67A1, SLC67A2, SLC6A16, SLC6A19, SLC6A6,
SLC71A1, SLC71A2, SLC71A3P, SLC75A1, SLC7A1, SLC7A11, SLC7A5, SLC7A6, SLC7A6OS, SLC7A7, SLC7A8, SLC9A1, SLC9A3P3, SLC9A4, SLC9A6, SLC9B1, SLC9B2, SLC9D1, SLCO2B1, SLCO4A1, SLCO4A1-AS1, SLCO5A1, SLCO5A1-AS1, SLF1, SLF2,
SLFN12, SLIRP, SLIRP-OT1, SLITRK6, SLK, SLMAP, SLPI, SLTM, SLU7, SLX4, SLX4IP, SLX9, SMAD1, SMAD2, SMAD3, SMAD4, SMAD5, SMAD6, SMAGP, SMAP1, SMAP2, SMARCA2, SMARCA4, SMARCA5, SMARCAD1,
SMARCAD1-DT, SMARCAL1, SMARCB1, SMARCC1, SMARCD1, SMARCD2, SMC1A, SMC2, SMC3, SMC4, SMC5, SMC6, SMCHD1, SMCO4, SMCR8, SMDT1, SMG1, SMG1P1, SMG1P3, SMG5, SMG7, SMG7-AS1, SMG8, SMG9, SMIM12,
SMIM13, SMIM14, SMIM14-DT, SMIM15, SMIM19, SMIM2-AS1, SMIM20, SMIM26, SMIM30, SMIM31, SMIM7, SMKR1, SMN2, SMNDC1, SMNP, SMPD4, SMTN, SMU1, SMUG1, SMYD3, SMYD4, SMYD5, SNAI3-AS1, SNAP23, SNAP25-AS1,
SNAP29, SNAP47, SNAPC1, SNAPC3, SNAPC4, SNAPC5, SNAPIN, SNCAIP-AS3, SND1, SNF8, SNHG1, SNHG10, SNHG11, SNHG12, SNHG15, SNHG16, SNHG17, SNHG19, SNHG20, SNHG21, SNHG25, SNHG28, SNHG29, SNHG3, SNHG31,
SNHG32, SNHG33, SNHG5, SNHG7, SNHG8, SNIP1, SNN, SNORA13, SNORA14B, SNORA16A, SNORA21, SNORA24, SNORA26, SNORA48, SNORA50C, SNORA70C, SNORA70F, SNORA72, SNORA74, SNORA78, SNORA80D, SNORD101, SNORD104, SNORD114-15, SNORD114-22,
SNORD118, SNORD121A, SNORD12C, SNORD13, SNORD15A, SNORD19, SNORD2, SNORD25, SNORD26, SNORD27, SNORD42B, SNORD43, SNORD45C, SNORD46, SNORD48, SNORD49A, SNORD54, SNORD55, SNORD58B, SNORD59A, SNORD60, SNORD84, SNORD95, SNRK, SNRNP200,
SNRNP35, SNRNP40, SNRNP70, SNRPA, SNRPA1, SNRPA1-DT, SNRPB, SNRPB2, SNRPBP1, SNRPC, SNRPD1, SNRPD2, SNRPD3, SNRPE, SNRPF, SNRPF-DT, SNRPG, SNTB2, SNTG2, SNU13, SNW1, SNX1, SNX11, SNX12, SNX13,
SNX14, SNX15, SNX16, SNX17, SNX18, SNX19, SNX2, SNX24, SNX25, SNX27, SNX3, SNX30, SNX30-DT, SNX4, SNX5, SNX5P1, SNX8, SOAT1, SOCS2, SOCS3, SOCS3-DT, SOCS4, SOCS5, SOCS7, SOD1,
SOD2, SON, SORBS1, SORBS2, SORBS2-AS1, SORBS3, SORCS1, SORT1, SOS1, SOS2, SOWAHB, SOX12, SOX2-OT, SOX6, SP1, SP2, SP3, SP6, SPACA5, SPACA6, SPAG1, SPAG16, SPAG7, SPAG9, SPARCL1,
SPAST, SPATA1, SPATA16, SPATA17, SPATA18, SPATA2, SPATA24, SPATA33, SPATA7, SPC24, SPC25, SPCS1, SPCS2, SPCS3-AS1, SPDEF, SPDL1, SPDYA, SPECC1L, SPEF2, SPEN, SPG11, SPG21, SPHK2, SPICE1, SPIDR,
SPIN4, SPINK1, SPINK7, SPINT2, SPIRE1, SPMIP4, SPN, SPNS1, SPOCK3, SPON2, SPOP, SPOPL, SPOUT1, SPP1, SPPL2B, SPPL3, SPRED1, SPRED2, SPRING1, SPRTN, SPRY1, SPRYD3, SPRYD4, SPRYD7, SPSB3,
SPTAN1, SPTBN4, SPTLC1, SPTLC2, SPTY2D1, SPX, SQLE-DT, SQSTM1, SRA1, SRBD1, SRC, SRCAP, SRCIN1, SRD5A1, SRD5A3, SRD5A3-AS1, SREBF1, SREBF2, SREK1, SREK1IP1, SRF, SRFBP1, SRGAP1, SRGAP2, SRGAP2C,
SRGAP3, SRI, SRM, SRP14, SRP14-DT, SRP19, SRP54, SRP68, SRP72, SRP72P2, SRP9, SRPK1, SRPRA, SRPRB, SRRD, SRRM1, SRRM2, SRRM2-AS1, SRRM3, SRRM5, SRRT, SRSF1, SRSF10, SRSF11, SRSF2,
SRSF3, SRSF4, SRSF5, SRSF6, SRSF7, SRSF8, SRSF9, SRXN1, SS18, SS18L1, SS18L2, SSB, SSBP1, SSBP2, SSBP3P5, SSC4D, SSNA1, SSR1, SSR2, SSR3, SSR4, SSR4P1, SSRP1, SST, SSTR5,
SSTR5-AS1, SSU72, SSU72-AS1, ST13, ST3GAL1, ST3GAL3, ST6GALNAC1, ST6GALNAC4, ST7-AS1, ST7-OT4, ST7L, ST8SIA1, ST8SIA6-AS1, STAG1, STAG1-DT, STAG2, STAG3, STAG3L4, STAG3L5P, STAM, STAM-DT, STAM2, STARD10, STARD13, STARD3,
STARD3NL, STARD4, STARD5, STARD6, STARD7, STAT1, STAT2, STAT3, STAT4, STAU1, STAU2, STAU2-AS1, STC2, STEAP2, STEAP2-AS1, STEAP3, STEEP1, STIL, STIM1, STIM2, STIM2-AS1, STIMATE, STIMATE-MUSTN1, STIP1, STK11,
STK16, STK25, STK31, STK32A, STK32C, STK33, STK38L, STK4, STK4-DT, STK40, STKLD1, STMN3, STN1, STOML1, STOML2, STON2, STOX2, STPG1, STPG4, STRADA, STRADB, STRAP, STRIP1, STRN, STRN3,
STRN4, STT3A, STT3A-AS1, STT3B, STX10, STX12, STX16, STX16-NPEPL1, STX18, STX18-AS1, STX19, STX3, STX4, STX5, STX5-DT, STX6, STX8, STXBP2, STXBP4, STYK1, STYX, STYXL1, SUB1, SUCLG2-DT, SUCO,
SUFU, SUGCT, SUGCT-AS1, SUGP1, SUGP2, SUGT1, SUGT1-DT, SUGT1P1, SUGT1P3, SUGT1P4-STRA6LP, SUGT1P4-STRA6LP-CCDC180, SULT1A1, SULT2B1, SUMF2, SUMO2, SUMO3, SUMO4, SUN1, SUN2, SUN3, SUOX, SUPT16H, SUPT20H, SUPT3H, SUPT4H1,
SUPT5H, SUPT6H, SUPT7L, SUPV3L1, SURF1, SURF2, SURF4, SUSD6, SUV39H1, SUV39H2, SVIL, SVIL-AS1, SVIP, SVOP, SWI5, SWT1, SYAP1, SYBU, SYCE2, SYCP2, SYF2, SYN1, SYN3, SYNCRIP, SYNCRIPP1,
SYNE1, SYNE2, SYNE4, SYNGR2, SYNGR4, SYNJ1, SYNJ2BP, SYNJ2BP-COX16, SYNPO2, SYNPR, SYNRG, SYP, SYPL1, SYS1, SYS1-DBNDD2, SYT13, SYT16, SYT4, SYT7, SYT8, SYTL1, SYVN1, SZRD1, SZT2, TAB1,
TAB2, TAB3, TACC1, TACC2, TACC3, TACO1, TACR1, TACR1-AS1, TACR2, TADA1, TADA2A, TADA3, TAF10, TAF11, TAF12, TAF13, TAF15, TAF1A, TAF1A-AS1, TAF1B, TAF1C, TAF1D, TAF2, TAF3, TAF4,
TAF5, TAF5L, TAF6L, TAF7, TAF7L, TAF9, TAF9B, TAFA1, TAFA2, TAFA4, TAFAZZIN, TAGAP-AS1, TAGLN2, TALDO1, TAMM41, TANC1, TANGO2, TAOK1, TAOK2, TAP1, TARBP1, TARBP2, TARDBP, TARS1, TARS2,
TARS3, TAS1R1, TAS2R1, TASOR, TASOR2, TASP1, TAT-AS1, TATDN1, TATDN2, TATDN3, TAX1BP1-AS1, TBATA, TBC1D1, TBC1D10A, TBC1D10B, TBC1D12, TBC1D13, TBC1D14, TBC1D15, TBC1D16, TBC1D17, TBC1D19, TBC1D2, TBC1D20, TBC1D22A,
TBC1D22B, TBC1D23, TBC1D24, TBC1D25, TBC1D2B, TBC1D30, TBC1D31, TBC1D32, TBC1D3H, TBC1D4, TBC1D5, TBC1D8, TBC1D8B, TBCC, TBCCD1, TBCD, TBCEL, TBCK, TBK1, TBL1X, TBL1XR1, TBL2, TBL3, TBP, TBPL1,
TBX19, TBX3, TBXAS1, TC2N, TCAIM, TCEA1, TCEA1P4, TCEA2, TCEA3, TCEAL3, TCEAL8, TCEAL9, TCEANC, TCEANC2, TCERG1, TCF19, TCF25, TCF3, TCF4, TCF7L2, TCFL5, TCHP, TCL1A, TCP1, TCP11L1,
TCP11L2, TCP1P2, TCTA, TCTN1, TCTN3, TDG, TDH, TDH-AS1, TDO2, TDP1, TDP2, TDRD1, TDRD12, TDRD3, TDRD7, TDRKH, TDRKH-AS1, TEAD1, TEAD3, TEC, TECPR1, TECPR2, TECRP2, TEDC1, TEF,
TEFM, TEKT1, TEKT4P3, Telomerase-vert, TEN1, TEN1-CDK3, TENM2, TENM3, TENT2, TENT4A, TEP1, TEPSIN, TERB2, TERC, TERF2, TES, TESK2, TESMIN, TESPA1, TEX10, TEX14, TEX2, TEX22, TEX261, TEX264,
TEX30, TEX36-AS1, TEX38, TEX41, TEX9, TFAM, TFAP2A, TFAP2C, TFAP4, TFB2M, TFDP1, TFE3, TFF1, TFG, TFIP11, TFIP11-DT, TFPT, TFRC, TGDS, TGFBI, TGFBR3, TGIF1, TGOLN2, TGS1, THADA,
THAP1, THAP10, THAP11, THAP12, THAP12P3, THAP2, THAP3P1, THAP4, THAP5, THAP6, THAP7, THAP7-AS1, THAP8, THAP9, THAP9-AS1, THBS3, THBS4, THEM4, THEM6, THG1L, THNSL1, THOC1, THOC2, THOC3, THOC5,
THOP1, THRAP3, THSD4, THTPA, THUMPD1, THUMPD2, THUMPD3, THUMPD3-AS1, THYN1, TIA1, TIAL1, TICRR, TIGD1, TIGD2, TIGD4, TIGD5, TIGD6, TIGD7, TIMD4, TIMM10, TIMM10B, TIMM13, TIMM17A, TIMM17B, TIMM21,
TIMM22, TIMM23, TIMM23B, TIMM29, TIMM44, TIMM50, TIMM8A, TIMM8B, TIMM9, TIMMDC1, TINF2, TIPARP, TIPIN, TIPRL, TJAP1, TJP1, TJP2, TK1, TKFC, TKT, TLCD1, TLCD2, TLCD3A, TLCD3B, TLCD4,
TLCD4-RWDD3, TLCD5, TLE1, TLE1-DT, TLE2, TLE4, TLE5, TLE6, TLK1, TLK2, TLK2P1, TLL1, TLN1, TLN2, TLNRD1, TLR5, TM2D1, TM2D2, TM2D3, TM4SF19-AS1, TM4SF4, TM7SF2, TM7SF3, TM9SF1, TM9SF2,
TM9SF3, TM9SF4, TMA16, TMA7, TMBIM1, TMBIM4, TMBIM6, TMC1, TMC4, TMC6, TMCC1, TMCC1-DT, TMCO1, TMCO6, TMED1, TMED10, TMED2, TMED3, TMED4, TMED5, TMED7, TMED7-TICAM2, TMED9, TMEM101, TMEM102,
TMEM105, TMEM106B, TMEM107, TMEM11, TMEM11-DT, TMEM114, TMEM115, TMEM116, TMEM117, TMEM120A, TMEM120B, TMEM123, TMEM123-DT, TMEM125, TMEM126A, TMEM126B, TMEM127, TMEM128, TMEM129, TMEM131, TMEM131L, TMEM132A, TMEM134, TMEM135, TMEM138,
TMEM143, TMEM144, TMEM147, TMEM147-AS1, TMEM14A, TMEM14B, TMEM14B-DT, TMEM14C, TMEM150A, TMEM160, TMEM161B, TMEM161B-DT, TMEM165, TMEM167A, TMEM167B, TMEM167B-DT, TMEM168, TMEM170A, TMEM170B, TMEM175, TMEM179B, TMEM18, TMEM18-DT, TMEM182, TMEM183A,
TMEM184A, TMEM184B, TMEM184C, TMEM186, TMEM187, TMEM191A, TMEM191C, TMEM192, TMEM196, TMEM198, TMEM198B, TMEM205, TMEM208, TMEM209, TMEM210, TMEM214, TMEM217, TMEM218, TMEM222, TMEM223, TMEM225B, TMEM230, TMEM231, TMEM232, TMEM234,
TMEM237, TMEM242, TMEM243, TMEM245, TMEM248, TMEM25, TMEM250, TMEM254, TMEM256, TMEM258, TMEM259, TMEM260, TMEM263, TMEM263-DT, TMEM267, TMEM273, TMEM30A-DT, TMEM33, TMEM35B, TMEM38A, TMEM38BP1, TMEM39A, TMEM41A, TMEM41B, TMEM42,
TMEM43, TMEM44, TMEM45A, TMEM50A, TMEM50B, TMEM54, TMEM59, TMEM60, TMEM62, TMEM63B, TMEM63C, TMEM67, TMEM68, TMEM69, TMEM70, TMEM79, TMEM80, TMEM86A, TMEM87A, TMEM8B, TMEM9, TMEM91, TMEM94, TMEM97, TMEM9B,
TMF1, TMOD3, TMPOP2, TMPRSS11B, TMPRSS11F, TMPRSS13, TMPRSS3, TMPRSS4, TMSB10, TMSB15B, TMT1A, TMTC2, TMTC3, TMUB2, TMX1, TMX2, TMX2-CTNND1, TMX3, TNFAIP1, TNFAIP2, TNFAIP3, TNFAIP8, TNFRSF10A, TNFRSF10A-DT, TNFRSF10B,
TNFRSF10C, TNFRSF25, TNFSF10, TNFSF13, TNFSF14, TNFSF18, TNIP2, TNK2, TNKS, TNKS2, TNKS2-DT, TNPO1, TNPO2, TNRC18, TNRC6B, TNRC6C, TNS1, TNS2, TNS2-AS1, TNS4, TOB1, TOB1-AS1, TOB2, TOE1, TOGARAM1,
TOLLIP, TOM1, TOM1L1, TOM1L2, TOMM20, TOMM22, TOMM40, TOMM5, TOMM6, TOMM7, TOMM70, TOP1, TOP2B, TOP3A, TOP3B, TOP6BL, TOPBP1, TOR1A, TOR1AIP1, TOR2A, TOR3A, TOX4, TP53, TP53BP1, TP53BP2,
TP53RK, TP53TG5, TPCN2, TPD52, TPD52L1, TPD52L2, TPGS2, TPK1, TPM1, TPM3, TPM4, TPMT, TPO, TPP1, TPP2, TPR, TPRA1, TPRG1, TPRG1L, TPRN, TPRXL, TPST1, TPT1, TPX2, TRA2A,
TRA2B, TRABD, TRABD2B, TRADD, TRAF2, TRAF3IP2-AS1, TRAF4, TRAF6, TRAF7, TRAJ38, TRAK2, TRAM1, TRAP1, TRAPPC1, TRAPPC10, TRAPPC11, TRAPPC13, TRAPPC2, TRAPPC2B, TRAPPC2L, TRAPPC3, TRAPPC4, TRAPPC5, TRAPPC6A, TRAPPC6B,
TRAPPC8, TRAPPC9, TRAV18, TRAV3, TRAV8-2, TRBV14, TRBV22-1, TRBV23-1, TRBV23OR9-2, TRBV29-1, TRBV29OR9-2, TRBV30, TRBV4-2, TRCR1, TRD-AS1, TRDMT1, TRDV1, TREX1, TREX2, TRGC1, TRGV11, TRIAP1, TRIB1, TRIB3, TRIDDENT,
TRIM11, TRIM2, TRIM23, TRIM24, TRIM25, TRIM26, TRIM27, TRIM28, TRIM29, TRIM3, TRIM32, TRIM33, TRIM35, TRIM37, TRIM39, TRIM4, TRIM41, TRIM45, TRIM46, TRIM47, TRIM5, TRIM52, TRIM65, TRIM77, TRIOBP,
TRIP10, TRIP11, TRIP12, TRIP13, TRIP4, TRIQK, TRIR, TRMT1, TRMT10A, TRMT10B, TRMT10C, TRMT11, TRMT112, TRMT13, TRMT1L, TRMT2A, TRMT44, TRMT5, TRMT6, TRMT61A, TRMT61B, TRMU, TRNAU1AP, TRNP1, TRNT1,
TROAP, TRPA1, TRPC1, TRPC4AP, TRPC6, TRPM3, TRPM7, TRPM8, TRPT1, TRPV5, TRPV6, TRUB1, TRUB2, TSACC, TSC1, TSC2, TSC22D1, TSC22D2, TSC22D3, TSC22D4, TSEN15, TSEN2, TSEN34, TSFM, TSG101,
TSGA10, TSHZ1, TSKU, TSKU-AS1, TSLIG1, TSLIG2, TSLIG3B, TSN, TSNAX, TSNAX-DISC1, TSNAX-DT, TSNAXIP1, TSPAN1, TSPAN10, TSPAN12, TSPAN13, TSPAN3, TSPAN31, TSPAN4, TSPAN5, TSPAN8, TSPEAR-AS1, TSPYL1, TSPYL2, TSPYL4,
TSR1, TSR2, TSR3, TSSC4, TSSK6, TSTD2, TTBK1, TTC1, TTC12, TTC12-DT, TTC13, TTC14, TTC14-DT, TTC16, TTC17, TTC19, TTC23, TTC23L, TTC23L-AS1, TTC27, TTC28-AS1, TTC3, TTC31, TTC32, TTC33,
TTC36-AS1, TTC39A, TTC39A-AS1, TTC39B, TTC39C, TTC4, TTC41P, TTC5, TTC6, TTC7A, TTC9C, TTF1, TTI1, TTI2, TTK, TTLL1, TTLL11, TTLL12, TTLL13, TTLL4, TTLL5, TTLL6, TTLL7, TTLL9, TTN,
TTPAL, TTYH3, TUB, TUBA1B, TUBA1C, TUBAL3, TUBAP11, TUBAP14, TUBB, TUBB2A, TUBB3, TUBB3P1, TUBB4B, TUBB8, TUBD1, TUBE1, TUBG1, TUBG2, TUBGCP2, TUBGCP3, TUBGCP5, TUBGCP6, TUFM, TUFMP1, TUFT1,
TULP3, TUT1, TUT4, TUT7, TVP23B, TVP23C, TVP23C-CDRT4, TWF1, TWF2, TWF2-DT, TWIST1, TWNK, TXK, TXLNA, TXLNB, TXLNG, TXLNGY, TXN2, TXNDC11, TXNDC12, TXNDC15, TXNDC17, TXNDC5, TXNDC9, TXNIP,
TXNL1, TXNL4A, TXNL4B, TXNRD1, TXNRD2, TYK2, TYMP, TYMS, TYSND1, TYW1, TYW1B, TYW2, TYW3, TYW5, TZMP1, U2AF1, U2AF1L4, U2AF2, U2SURP, U2SURP-AS1, U62317.1, U95743.1, UACA, UAP1, UBA1,
UBA2, UBA3, UBA5, UBA52, UBA52P9, UBA6, UBA6-DT, UBAC1, UBAC2, UBAC2-AS1, UBALD1, UBALD2, UBAP1, UBAP2, UBAP2L, UBB, UBC, UBE2A, UBE2B, UBE2C, UBE2D2, UBE2D3, UBE2E1, UBE2E2, UBE2E2-DT,
UBE2F, UBE2F-SCLY, UBE2G1, UBE2H, UBE2I, UBE2J1, UBE2J2, UBE2K, UBE2M, UBE2N, UBE2O, UBE2Q1, UBE2Q2, UBE2R2, UBE2S, UBE2T, UBE2V1, UBE2V1P4, UBE2V2, UBE2W, UBE2Z, UBE3B, UBE3C, UBE3D, UBE4A,
UBE4B, UBFD1, UBL3, UBL5, UBL5P1, UBL7, UBL7-DT, UBLCP1, UBN1, UBN2, UBOX5, UBP1, UBQLN1, UBQLN1-AS1, UBQLN2, UBQLN4, UBR1, UBR2, UBR3, UBR4, UBR5, UBR7, UBTD1, UBTF, UBXN1,
UBXN11, UBXN2A, UBXN2B, UBXN4, UBXN6, UBXN7, UCHL3, UCHL5, UCKL1, UEVLD, UFC1, UFD1, UFD1-AS1, UFL1, UFM1, UFSP1, UFSP2, UGCG, UGDH, UGDH-AS1, UGGT1, UGGT2, UGP2, UGT2B10, UGT2B11,
UGT2B15, UGT2B26P, UGT2B28, UGT2B7, UHRF2, UIMC1, ULBP1, ULBP2, ULK2, ULK4, UMAD1, UMODL1, UMPS, UNC119B, UNC13A, UNC13B, UNC13D, UNC45A, UNC50, UNC79, UNC93B1, UNG, UNK, UNKL, UNKL-AS1,
UPF1, UPF2, UPF3A, UPF3B, UPP2, UQCC1, UQCC3, UQCC4, UQCC5, UQCC6, UQCR10, UQCRB, UQCRC1, UQCRC2, UQCRFS1-DT, UQCRH, UQCRQ, URB1, URB2, URGCP, URI1, URM1, UROD, UROS, USE1,
USF1, USF2, USF3, USO1, USP1, USP10, USP11, USP13, USP14, USP15, USP16, USP17L18, USP17L24, USP18, USP19, USP2, USP2-AS1, USP20, USP22, USP24, USP27X, USP27X-DT, USP28, USP3, USP3-AS1,
USP30, USP32, USP33, USP34, USP34-DT, USP35, USP36, USP37, USP38, USP38-DT, USP39, USP4, USP40, USP42, USP44, USP45, USP47, USP48, USP5, USP53, USP54, USP6NL, USP7, USP8, USP8P1,
USP9X, USPL1, UTP11, UTP14A, UTP15, UTP18, UTP20, UTP23, UTP25, UTP3, UTP6, UTRN, UTS2B, UVRAG, UVSSA, UXT, UXT-AS1, VAC14, VAMP1, VAMP2, VAMP4, VAMP7, VAMP8, VANGL1, VAPA,
VAPB, VARS1, VARS2, VASP, VAV3, VAX2, VBP1, VCAM1, VCP, VCPIP1, VCPKMT, VDAC1, VDAC1P13, VDAC2, VDAC3, VDR, VEPH1, VEZT, VGF, VGLL3, VGLL4, VHL, VILL, VIM, VIM-AS1,
VIPAS39, VIPR1, VIRMA, VIRMA-DT, VKORC1, VKORC1L1, VLDLR, VLDLR-AS1, VMA12, VMA22, VMAC, VMP1, VN1R35P, VN1R40P, VNN3P, VPS11, VPS13A, VPS13B, VPS13B-DT, VPS13C, VPS13D, VPS16, VPS18, VPS25, VPS26B,
VPS26C, VPS28, VPS29, VPS33A, VPS33B, VPS33B-DT, VPS35L, VPS36, VPS37A, VPS37B, VPS37C, VPS41, VPS45, VPS4B, VPS50, VPS51, VPS52, VPS53, VPS72, VPS8, VPS9D1, VRK1, VRK2, VRK3, VRTN,
VSIG10, VTA1, VTI1A, VTI1B, VTRNA1-1, VTRNA1-2, VTRNA1-3, VWA1, VWA2, VWA5A, VWA7, VWA8, VWA8-AS1, WAC, WAPL, WAPL-DT, WARS1, WARS2, WARS2-AS1, WASF1, WASF2, WASH3P, WASHC2A, WASHC2C, WASHC2FP,
WASHC3, WASHC4, WASHC5, WBP1, WBP2, WBP4, WDFY1, WDFY2, WDFY3, WDFY3-AS2, WDFY4, WDHD1, WDPCP, WDR11, WDR11-DT, WDR12, WDR13, WDR18, WDR19, WDR20, WDR24, WDR25, WDR26, WDR27, WDR3,
WDR31, WDR33, WDR35, WDR35-DT, WDR36, WDR37, WDR4, WDR41, WDR43, WDR44, WDR45, WDR45B, WDR46, WDR47, WDR48, WDR49, WDR53, WDR54, WDR55, WDR59, WDR5B, WDR5B-DT, WDR6, WDR62, WDR7,
WDR70, WDR73, WDR74, WDR75, WDR77, WDR81, WDR82, WDR83, WDR83OS, WDR87, WDR89, WDR90, WDR91, WDTC1, WEE1, WEE2-AS1, WFDC11, WFDC3, WFS1, WHAMM, WHR1, WIPF2, WIPI1, WIPI2, WIZ,
WNK1, WNT10A, WNT2B, WNT3, WNT5A, WNT7A, WNT9B, WRAP53, WRN, WRNIP1, WSB1, WSB2, WTAP, WTAPP1, WWC1, WWOX, WWP1, WWP2, XAB2, XBP1, XDH, XIAP, XIAPP1, XKR6, XKR9,
XNDC1N, XPC, XPNPEP1, XPNPEP3, XPO1, XPO4, XPO5, XPO6, XPO7, XPOT, XPOTP1, XRCC2, XRCC3, XRCC4, XRCC5, XRCC6, XRN1, XRN2, XRRA1, XTBD1, XYLB, YAE1, YAE1-DT, YAP1, YAP1-DT,
YAP1P1, YARS1, YARS2, YBEY, YBX1, YBX3, YDJC, YEATS2, YEATS4, YES1, YIF1A, YIF1B, YIPF2, YIPF3, YIPF4, YIPF5, YIPF6, YJU2, YJU2B, YKT6, YLPM1, YME1L1, YOD1, YPEL3, YPEL3-DT,
YPEL5, YRDCP2, YTHDC1, YTHDC2, YTHDF1, YTHDF2, YTHDF3, YWHAB, YWHAE, YWHAG, YWHAH, YWHAQ, YWHAZ, YY1, YY1AP1, Y_RNA, Z82244.2, Z93241.1, Z93930.2, Z93930.3, Z94721.1, Z98752.4, Z99572.1, ZAR1L, ZBED11,
ZBED3, ZBED3-AS1, ZBED4, ZBED5, ZBED5-AS1, ZBED6, ZBED8, ZBTB1, ZBTB10, ZBTB11, ZBTB11-AS1, ZBTB14, ZBTB16, ZBTB20, ZBTB21, ZBTB22, ZBTB24, ZBTB25, ZBTB26, ZBTB3, ZBTB34, ZBTB35, ZBTB37, ZBTB38, ZBTB4,
ZBTB40, ZBTB41, ZBTB42, ZBTB43, ZBTB45, ZBTB48, ZBTB49, ZBTB5, ZBTB6, ZBTB7A, ZBTB7C, ZBTB8A, ZBTB9, ZC2HC1C, ZC3H10, ZC3H11A, ZC3H12A, ZC3H12C, ZC3H13, ZC3H14, ZC3H15, ZC3H18, ZC3H3, ZC3H4, ZC3H6,
ZC3H7A, ZC3H7B, ZC3H8, ZC3HAV1L, ZC3HC1, ZCCHC14, ZCCHC17, ZCCHC2, ZCCHC24, ZCCHC4, ZCCHC7, ZCCHC8, ZCCHC9, ZCRB1, ZCWPW1, ZCWPW2, ZDBF2, ZDHHC1, ZDHHC11, ZDHHC12, ZDHHC16, ZDHHC17, ZDHHC18, ZDHHC23, ZDHHC24,
ZDHHC3, ZDHHC4, ZDHHC5, ZDHHC6, ZDHHC7, ZDHHC9, ZEB1, ZEB1-AS1, ZER1, ZFAND1, ZFAND2A, ZFAND2A-DT, ZFAND2B, ZFAND5, ZFAND6, ZFAS1, ZFAT, ZFC3H1, ZFHX2, ZFHX3, ZFHX4, ZFP14, ZFP2, ZFP28, ZFP28-DT,
ZFP30, ZFP36L1, ZFP37, ZFP62, ZFP69B, ZFP82, ZFP91, ZFPL1, ZFPM2, ZFX, ZFY, ZFYVE1, ZFYVE16, ZFYVE19, ZFYVE21, ZFYVE26, ZFYVE27, ZFYVE28, ZG16B, ZGPAT, ZGRF1, ZHX1, ZHX1-C8orf76, ZHX2, ZIM2-AS1,
ZKSCAN1, ZKSCAN2, ZKSCAN2-DT, ZKSCAN3, ZKSCAN4, ZKSCAN5, ZKSCAN7P1, ZKSCAN8, ZKSCAN8P2, ZMAT2, ZMAT3, ZMAT5, ZMIZ1, ZMIZ1-AS1, ZMIZ2, ZMPSTE24, ZMYM1, ZMYM2, ZMYM3, ZMYM4, ZMYM5, ZMYM6, ZMYND10, ZMYND11, ZMYND12,
ZMYND8, ZNF10, ZNF101, ZNF106, ZNF112, ZNF12, ZNF121, ZNF132, ZNF133, ZNF134, ZNF136, ZNF14, ZNF140, ZNF141, ZNF142, ZNF143, ZNF143-AS1, ZNF146, ZNF148, ZNF155, ZNF16, ZNF165, ZNF169, ZNF174, ZNF175,
ZNF18, ZNF180, ZNF181, ZNF182, ZNF184, ZNF185, ZNF189, ZNF19, ZNF195, ZNF2, ZNF200, ZNF202, ZNF205, ZNF207, ZNF211, ZNF213, ZNF213-AS1, ZNF214, ZNF215, ZNF217, ZNF219, ZNF22-AS1, ZNF221, ZNF222, ZNF223,
ZNF225, ZNF225-AS1, ZNF226, ZNF227, ZNF229, ZNF23, ZNF230, ZNF230-DT, ZNF232, ZNF232-AS1, ZNF233, ZNF235, ZNF239, ZNF24, ZNF248, ZNF25, ZNF25-DT, ZNF250, ZNF251, ZNF252P, ZNF256, ZNF26, ZNF260, ZNF263, ZNF266,
ZNF268, ZNF271P, ZNF274, ZNF276, ZNF277, ZNF280B, ZNF280C, ZNF280D, ZNF281, ZNF282, ZNF283, ZNF284, ZNF285, ZNF286A, ZNF286B, ZNF292, ZNF296, ZNF3, ZNF30, ZNF300, ZNF302, ZNF304, ZNF317, ZNF318, ZNF321P,
ZNF322, ZNF324B, ZNF326, ZNF329, ZNF331, ZNF333, ZNF335, ZNF337, ZNF337-AS1, ZNF33A, ZNF33B, ZNF34, ZNF341-AS1, ZNF343, ZNF345, ZNF346, ZNF347, ZNF35, ZNF350, ZNF354A, ZNF354B, ZNF37A, ZNF37BP, ZNF382, ZNF384,
ZNF385D, ZNF391, ZNF394, ZNF397, ZNF398, ZNF407, ZNF407-AS1, ZNF408, ZNF41, ZNF410, ZNF414, ZNF415, ZNF417, ZNF418, ZNF419, ZNF420, ZNF425, ZNF426, ZNF426-DT, ZNF430, ZNF431, ZNF432, ZNF433-AS1, ZNF436, ZNF436-AS1,
ZNF438, ZNF44, ZNF440, ZNF441, ZNF443, ZNF444, ZNF446, ZNF449, ZNF451, ZNF460, ZNF460-AS1, ZNF461, ZNF462, ZNF470, ZNF470-DT, ZNF473, ZNF48, ZNF484, ZNF485, ZNF487, ZNF490, ZNF493, ZNF500, ZNF501, ZNF502,
ZNF503, ZNF503-AS2, ZNF506, ZNF507, ZNF510, ZNF511, ZNF511-PRAP1, ZNF512B, ZNF513, ZNF514, ZNF517, ZNF518A, ZNF519, ZNF524, ZNF526, ZNF527, ZNF528, ZNF528-AS1, ZNF529, ZNF529-AS1, ZNF540, ZNF542P, ZNF543, ZNF544, ZNF546,
ZNF547, ZNF548, ZNF549, ZNF550, ZNF551, ZNF552, ZNF554, ZNF557, ZNF558, ZNF559, ZNF559-ZNF177, ZNF561, ZNF561-AS1, ZNF562, ZNF564, ZNF565, ZNF566, ZNF566-AS1, ZNF567, ZNF568, ZNF569, ZNF56P, ZNF570, ZNF573, ZNF574,
ZNF576, ZNF580, ZNF581, ZNF582, ZNF582-DT, ZNF583, ZNF584, ZNF585A, ZNF585B, ZNF586, ZNF587, ZNF587B, ZNF589, ZNF592, ZNF593, ZNF595, ZNF596, ZNF598, ZNF605, ZNF606, ZNF606-AS1, ZNF607, ZNF608, ZNF609, ZNF610,
ZNF611, ZNF613, ZNF614, ZNF615, ZNF616, ZNF620, ZNF621, ZNF622, ZNF623, ZNF624, ZNF625, ZNF627, ZNF628, ZNF630, ZNF638, ZNF639, ZNF644, ZNF646, ZNF652, ZNF652-AS1, ZNF653, ZNF654, ZNF658, ZNF664, ZNF667,
ZNF667-AS1, ZNF668, ZNF669, ZNF670, ZNF670-ZNF695, ZNF672, ZNF674, ZNF674-AS1, ZNF675, ZNF677, ZNF680, ZNF682, ZNF687, ZNF688, ZNF692, ZNF692-DT, ZNF696, ZNF697, ZNF699, ZNF70, ZNF700, ZNF706, ZNF708, ZNF71, ZNF721,
ZNF724, ZNF736, ZNF74, ZNF740, ZNF746, ZNF749, ZNF75A, ZNF75D, ZNF76, ZNF764, ZNF766, ZNF767P, ZNF770, ZNF771, ZNF772, ZNF773, ZNF775, ZNF776, ZNF778, ZNF778-DT, ZNF781, ZNF782, ZNF783, ZNF785, ZNF786,
ZNF787, ZNF789, ZNF79, ZNF790, ZNF790-AS1, ZNF791, ZNF793, ZNF793-AS1, ZNF799, ZNF8, ZNF8-DT, ZNF8-ERVK3-1, ZNF800, ZNF805, ZNF808, ZNF81, ZNF814, ZNF816, ZNF816-ZNF321P, ZNF821, ZNF823, ZNF827, ZNF829, ZNF83, ZNF830,
ZNF833P, ZNF836, ZNF837, ZNF839, ZNF84, ZNF84-DT, ZNF841, ZNF843, ZNF844, ZNF850, ZNF850-DT, ZNF860, ZNF862, ZNF875, ZNF879, ZNF880, ZNF891, ZNF892, ZNF92, ZNF93, ZNFX1, ZNG1A, ZNG1E, ZNHIT1, ZNHIT2,
ZNHIT3, ZNHIT6, ZNRD2, ZNRF2, ZP1, ZPBP, ZPLD1, ZPR1, ZRANB2, ZRANB2-DT, ZRANB3, ZRSR2, ZSCAN16-AS1, ZSCAN18, ZSCAN22, ZSCAN23, ZSCAN25, ZSCAN30, ZSCAN31, ZSCAN32, ZSCAN5A, ZSCAN5A-AS1, ZSCAN9, ZSWIM1, ZSWIM3,
ZSWIM6, ZSWIM7, ZSWIM8, ZUP1, ZW10, ZWILCH, ZXDA, ZXDB, ZXDC, ZZEF1, ZZZ3
